primary coenzyme Q10 deficiency 7
Homo sapiens, Alliance of Genome Resources disease annotations

A primary coenzyme Q10 deficiency that has material basis in an autosomal recessive mutation of the COQ4 gene on chromosome 9q34.11.

Identifier: DOID:0070244
Synonyms: COQ10D7; COQ4-related neonatal encephalomyopathy; neonatal encephalomyopathy-cardiomyopathy-respiratory distress syndrome
Parent terms: is a coenzyme Q10 deficiency disease
Evidence codes: IAGP association of genotype and phenotype

Associated genes (1):
- COQ4 (coenzyme Q4): implicated, IAGP
